Transcription factor: VEZF1 (vascular endothelial zinc finger 1)
Species: Homo sapiens
Database: DoRothEA, low-confidence levels D and E
Confidence scale: A (highest, curated) to E (lowest, predicted from motifs or co-expression)

Confidence E, positive mode of regulation (942):
ABHD13, ABHD2, ABI2, ABRAXAS2, ACVR1, ADAM10, ADCY9, ADD1, ADIPOR2, ADNP, AFDN, AFMID, AFTPH, AGO2, AGRN, AHDC1, AIDA, AKAP11, AKT3, AKTIP, ALCAM, ALMS1, ALOX12B, AMFR, AMOTL1,
ANKRD12, ANKRD27, ANKRD40, ANKRD42, ANKS1A, ANO6, ANO7, ANTXR2, AP1S2, AP2A2, AP2B1, APBB1, APC, API5, APOA2, APP, APPL1, ARF5, ARHGAP22, ARHGAP35, ARHGAP5, ARHGEF12, ARHGEF16, ARHGEF35, ARHGEF5,
ARID1A, ARID2, ARID4B, ARIH1, ARL14EP, ARL8B, ARMC8, ARPP19, ARSJ, ASB1, ASH1L, ASXL2, ATE1, ATL2, ATL3, ATRX, ATXN1, ATXN1L, ATXN7L3B, AVPR2, BACE1, BAIAP2, BAZ1B, BBX, BCAP29,
BCL2L2, BCL9, BCOR, BICD2, BID, BKGD, BMI1, BMPR1A, BRAP, BRD2, BRD3, BRD7, BTBD2, BTBD7, C11orf86, C1orf198, C2, C22orf39, C5orf22, C5orf24, C6orf120, C6orf89, C8orf88, C9orf78, CA11,
CAB39, CACNA2D1, CACNB2, CAMK1D, CAMK2N1, CAMSAP1, CAMSAP2, CAPZA2, CASC3, CAV1, CBLL1, CCDC50, CCDC6, CCSER2, CD200, CDC37L1, CDC42BPA, CDC5L, CDC73, CDH15, CDK5RAP2, CDS2, CDYL, CEBPZ, CELF5,
CEND1, CEP104, CEP350, CEP57, CERS2, CERS6, CERT1, CFAP97, CFL2, CGGBP1, CGRRF1, CHAMP1, CHD4, CHM, CHRD, CHRNA4, CHST15, CHURC1, CIART, CIC, CIPC, CLASP2, CLEC4M, CLIP1, CLOCK,
CMTR2, CNOT1, CNOT7, COMMD2, COQ7, COX11, CPEB3, CREB1, CREBBP, CRHR1, CRIM1, CRK, CRLF2, CRTC3, CRYAB, CSDE1, CSGALNACT2, CSRNP2, CTBP2, CTCF, CTNNB1, CUL1, CUL3, CWC22, CWF19L2,
CXorf38, CYLD, CYP2U1, DAZAP2, DCAF10, DCAF6, DCBLD2, DCP1A, DCTN1, DCUN1D1, DDR2, DDX56, DDX6, DEK, DENND5A, DENND5B, DESI2, DIP2B, DIP2C, DIXDC1, DLG3, DMWD, DNAH2, DNAI4, DNAJB6,
DNAJC13, DNAJC21, DNAL1, DOCK11, DOCK7, DPF2, DPP8, DST, DSTYK, DUX4, DYM, DYNC1H1, DYNC1LI2, DYRK1A, ECPAS, EFCAB14, EFR3A, EGFR, EHBP1, EHMT2, EID1, EIF1B, EIF4E3, EIF4EBP2, EIF4G2,
ELF1, EML5, ENAH, EP300, EPC1, EPC2, EPM2A, ERC1, ERCC4, ESYT2, ESYT3, EVI5, EXOC5, EXOC8, FAM13B, FAM168B, FAM20B, FAM222B, FAM76B, FAM8A1, FBRS, FBXL3, FBXL5, FBXO28, FBXO30,
FBXO32, FBXO34, FBXW11, FEM1B, FER, FERMT2, FGF3, FHIP2A, FNBP1, FNDC10, FOXF2, FOXJ2, FOXN3, FOXP1, FRS2, FTO, FXR1, FYCO1, FYN, FYTTD1, GABPA, GABRA2, GABRB3, GAS6, GCNT3,
GDAP2, GFRA2, GID4, GIGYF2, GINM1, GMFG, GNA13, GNAQ, GNB1, GNE, GNPDA2, GOLM2, GOLPH3, GPATCH8, GPM6B, GPSM1, GRID1, GSE1, GTF3C4, H2AZ2, HACD4, HAS2, HCFC2, HDAC4, HDGF,
HECTD1, HECTD2, HERC1, HERC2, HIPK1, HIPK3, HK1, HLA-F, HMBOX1, HMGN4, HMX1, HNRNPF, HNRNPLL, HNRNPU, HPS3, HS3ST6, HSF2, HYAL1, ICE1, ID2, IDI1, IDS, IFT54, IFT57, IGF1R,
IGF2, IGLON5, IKZF2, IL10RB, IL3, IL6ST, ILRUN, INPP5A, INS-IGF2, INTS9, IP6K1, IPO5, IPO8, ITGA9, ITGAV, ITGB1, ITPK1, ITPR1, ITPRID2, ITPRIPL2, JADE1, JMY, KANK2, KAT6A, KAT7,
KATNA1, KATNAL1, KBTBD4, KCNB2, KCNIP2, KCNK15, KCNQ2, KCTD3, KDM2B, KDM3B, KDSR, KIAA0232, KIAA1143, KIDINS220, KIF13A, KIF1B, KIF5B, KLF7, KLHL23, KLHL42, KMT2A, KMT2C, KPNA4, KPNA6, KPNB1,
KREMEN2, KTN1, KY, LAD1, LARGE1, LARP7, LATS1, LATS2, LDB2, LEMD3, LEPROT, LHFPL2, LHFPL3, LIN28B, LMTK2, LNX2, LPP, LRCH3, LRIG1, LRP12, LRP6, LRRFIP1, LSM11, LSM14A, LZTFL1,
MACF1, MAP1LC3A, MAP4K3, MAP9, MAPK1, MARF1, MARK2, MATCAP2, MBNL1, MBTPS1, MCFD2, MCTP1, MECP2, MED1, MED13, MED13L, MED21, MEIS2, METTL16, MEX3C, MFSD6, MIA3, MIB1, MIER1, MITF,
MKLN1, MMGT1, MOB1A, MOCS2, MORF4L1, MPC2, MPDZ, MRGPRF, MRPL14, MSANTD4, MSH6, MSI2, MSRB2, MTCL2, MTMR12, MTMR6, MTMR9, MVD, MYL5, MYLIP, MYLK, MYO1C, MYO9A, NAA10, NAA30,
NACC2, NALF1, NAT16, NBEA, NBN, NBR1, NCKAP1, NCOA1, NCOR2, NECTIN3, NEDD4, NEK4, NEK7, NEK9, NEUROD2, NEXMIF, NF1, NFATC3, NFE2L1, NFIC, NFIX, NFYB, NGRN, NHSL2, NIPBL,
NIPSNAP2, NKAP, NKD1, NOAZFP, NOTCH2, NOTCH3, NOVA2, NPIPB6, NPIPB9, NPTN, NPY4R, NR2F1, NR4A2, NREP, NRF1, NRG1, NSD1, NSRP1, NUB1, NUDT21, NUDT8, NUP133, NXT2, OPCML, OPTN,
OSBPL11, OSGIN2, OSTM1, OTUD7B, P3H3, PACSIN2, PAFAH1B1, PAFAH1B2, PAK1, PALLD, PAQR6, PARD3, PARP8, PARVA, PBRM1, PBX1, PBX3, PCDHGC3, PCGF5, PCM1, PCNP, PCNX1, PDE3A, PDE9A, PDGFA,
PDS5B, PDZD8, PEG3, PHF1, PHF2, PHF20, PHGDH, PHLPP2, PIAS1, PIK3CA, PIK3R1, PIP4K2B, PKD1, PKD2, PKDCC, PLA2R1, PLEKHA3, PLEKHA7, PLPP2, PLXNB2, PNKD, PODXL, POGK, POLA1, POPDC1,
PPM1A, PPM1L, PPP1CB, PPP1R12A, PPP1R18, PPP1R1A, PPP1R9A, PPP1R9B, PPP2CB, PPP2R5C, PPP2R5E, PPP3CB, PPP4R3B, PPP6R3, PRDM11, PRDM16, PRDM4, PRICKLE2, PRKAA1, PRKAA2, PRKAG2, PRKAR1A, PRKCI, PRKD1, PRKD3,
PRNP, PRR12, PRRC2B, PRSS35, PRUNE1, PSEN1, PTAR1, PTGIS, PTK2, PTPN11, PTPN12, PTPN14, PTPN21, PTPRK, PUM1, PUM2, PURA, PURB, PYGO1, QKI, RAB11FIP2, RAB14, RAB22A, RAB23, RAB29,
RAB3GAP1, RAB5B, RABEP1, RABGAP1, RAD1, RAD21, RALGAPB, RAP1A, RAPGEF2, RASSF3, RASSF8, RAVER1, RB1CC1, RBM23, RBMS2, RBMXL1, RBSN, RC3H2, RCOR3, RCSD1, RDX, REEP3, RERE, RFX7, RGP1,
RGS17, RHOD, RHOT1, RIMBP2, RIN1, RNASEH2C, RNF14, RNF150, RNF20, RNF38, RNF41, RO60, ROCK1, ROCK2, RPL28, RPRD2, RPS6KA5, RSBN1, RSBN1L, RSF1, RSPO3, RTF1, RTF2, RTL6, RTN4RL1,
RYBP, RYK, S100A16, SACS, SALL2, SAMD12, SAP30L, SART3, SAV1, SBNO1, SCAF11, SCARB2, SCN1B, SCRN1, SCUBE3, SDAD1, SEC14L1, SEC22C, SEC62, SECISBP2L, SEL1L, SEMA5A, SENP1, SENP3, SEPTIN7,
SERINC1, SERINC3, SESTD1, SET, SETD2, SETD3, SETD7, SGCB, SGMS1, SH3BGRL, SH3BP1, SHISA7, SHISA9, SHKBP1, SHOC2, SHOX2, SIK2, SIK3, SIN3A, SIRT1, SIX3, SLAIN2, SLC12A2, SLC1A4, SLC22A23,
SLC25A12, SLC29A4, SLC35F5, SLC37A3, SLC38A1, SLC6A8, SLITRK3, SLK, SLMAP, SLU7, SMAD2, SMAD4, SMARCA1, SMARCA5, SMARCE1, SMC1A, SMC3, SMCR8, SMG7, SMU1, SNW1, SNX1, SNX19, SNX27, SOCS5,
SOCS6, SOCS7, SON, SOS2, SOX10, SOX11, SOX5, SP1, SP4, SPAG9, SPART, SPATA31A6, SPIN1, SPIRE1, SPON2, SPOP, SPOPL, SPRED2, SPTBN1, STAG1, STAG2, STAM2, STAT5B, STK25, STON1,
STON1-GTF2A1L, SUN1, SUPT16H, SVIL, SYCP1, SYDE2, SYNC, SYNDIG1L, SYNE1, SYNPO2, SYPL1, SYS1, TAB2, TACC1, TADA1, TAF1, TAF3, TANK, TAOK1, TAPT1, TARS3, TAS1R1, TAX1BP1, TBC1D1, TBX4,
TCEAL1, TCF12, TCF20, TCL1B, TEAD1, TECPR2, TENT4B, TES, TFAM, TFAP2A, TFDP2, TGOLN2, THRAP3, THRB, THUMPD1, THUMPD2, TJP1, TLCD3B, TLK1, TLK2, TLN1, TLX1, TMCC1, TMED5, TMED8,
TMEM106B, TMEM134, TMEM219, TMEM245, TMEM248, TMEM255A, TMEM43, TMEM47, TMEM63B, TMEM64, TMX4, TNFRSF10B, TNPO1, TNS1, TOB2, TOMM70, TOP2B, TOR1AIP1, TP53BP2, TRAK2, TRAPPC2L, TRAPPC8, TRAPPC9, TRHDE, TRIM13,
TRIM23, TRIM29, TRIM37, TRIM44, TRIM6, TRIM6-TRIM34, TRIP12, TRPM2, TRPM7, TRPS1, TSC22D4, TSPO, TSPOAP1, TSPYL5, TULP3, TWIST1, TWSG1, TYW3, UBA3, UBAP1, UBE2D1, UBE2G1, UBE2Q1, UBE2Q2, UBE3A,
UBL3, UBQLN2, UBR3, UBR7, UBXN2A, ULK2, USF3, USP1, USP25, USP27X, USP34, USP47, USP7, USP9X, UTS2, VANGL2, VAPB, VCPIP1, VEGFC, VHL, VIRMA, VPS13C, VPS13D, VPS4B, VSTM2L,
WAC, WAPL, WBP1L, WBP4, WDFY3, WDR26, WDR35, WDR37, WDR44, WDR45B, WDR48, WDR82, WLS, WNK1, WNT7A, WWC2, WWC3, WWTR1, XPR1, XRN2, YAP1, YTHDF3, YY1, ZBTB10, ZBTB18,
ZBTB38, ZBTB4, ZBTB6, ZC3H10, ZC3H12C, ZC3H13, ZC3H14, ZC3H7A, ZCCHC24, ZCCHC3, ZEB1, ZFAND3, ZFAT, ZFHX3, ZFP1, ZFP91, ZFR, ZFX, ZFYVE9, ZHX3, ZMIZ1, ZMYND11, ZNF106, ZNF134, ZNF146,
ZNF148, ZNF181, ZNF24, ZNF281, ZNF354C, ZNF407, ZNF518B, ZNF597, ZNF614, ZNF639, ZNF644, ZNF649, ZNF664, ZNF837, ZRANB1, ZXDB, ZYG11B
